Gene set: H3K27ac_CD4+ CD25int CD127+ Tmem Primary Cells
Species: Homo sapiens
Database: Harmonizome dataset Roadmap Epigenomics Histone Modification Site Profiles
Set type: histone modification site profile
Association: gene-histone modification site profile associations by modification of histone near gene in cell or tissue
Measurement: histone DNA-binding by ChIP-seq

Genes (2162):
KIAA1958, KLHL27, GINM1, CHCHD3, ERICH1, MPHOSPH6, DCDC1, RIDA, MRTFB, KCTD18, ATG101, FAM185A, DDX47, COMMD10, AK8, MFSD6, FAM222B, CRK, ABHD18, NMB, MIR423, BANF1, ADPRM, DYNC1LI1, ZBED8L,
BRD3OS, ARRDC2, LRRC28, HLTF, HSD17B7P2, IFNGR1, BNIP3, MRPS21, EPB41L5, ACAT2, GTF2IRD2, HTATIP2, NF1, FBL, FBXW2, MTF1, ATP1A1-AS1, NT5DC1, LLGL1, TENT5A, NFIC, DCTN2, TWNK, KNL1, MIR564,
ELP1, AP1S3, BRK1, FMO4, AAGAB, MICAL2, IFI44L, ABCC5, FBXL9P, BMP1, EPAS1, DMAC2L, ABRAXAS1, NBAS, CEPT1, ARHGAP10, CAMKK1, CCDC124, CEP41, HERC5, GTSE1, BCKDHA, AVEN, MIR3655, GZMM,
HMGCL, C9orf40, NAP1L1, BCKDK, DNAJC25-GNG10, ITGB1BP1, C11orf58, NHLRC2, IBA57, EOGT, GTPBP4, MIMS1, LINC00265, IFT22, BZW2, ENGASE, LINC00235, CYP2U1, MON2, MTHFR, LARS2, CCDC71, CXCL16, GLO1, MIR4651,
IL4I1, CHCHD10, MED30, NEK2, DNAJC24, LIMK2, EMD, CSNK1G1, IPPK, ARFGEF1, AKR7A2, PALS1, CRY1, ATR, KIF15, DDX46, NACC1, EIF6, FAM227B, NSMAF, HSD17B4, MAU2, CIAO1, COPS7B, KRTCAP2,
EXOSC4, CSTB, AFG3L2, AHCTF1, FPGT, GYG1, GEMIN4, CCNF, GMNN, BORCS7-ASMT, DGKQ, NCBP1, FLVCR1-DT, AVPI1, KCNQ1OT1, MARCHF6, EFCAB6, MRPL45P2, AP2A1, NELFB, MBLAC2, GCDH, UTP4, KIF14, C17orf75,
DRG1, CDK11B, GBP4, HSD11B1, NFYA, MTCH2, LAPTM4B, MYO1G, DHX29, ARHGAP5, AURKB, REX1BD, DCTPP1, NOL4L, MSANTD2, SIRAL1, DNAJB4, HMGN5, NDC1, MAP2K5, CCT6A, AMFR, ELL2, LAS1L, AIMP1,
MAPT, FRAT1, IQCC, ADO, NUCB1, MIR4707, LSM10, C3AR1, DHRS11, KIF18B, KANK1, BRAP, ADCY9, HACD4, TMEM250, CDADC1, C5orf22, FAM8A1, CASTOR3P, BCAP31, MDH2, CAMTA1, LOC100507373, CD274, LOC285626,
MST1P2, DIXDC1, DNAJC25, GBP3, MEGF8, HLA-L, C5orf15, HEATR6, MIR718, CHST2, MAGEH1, CFAP57, NDUFB9, GORASP1, FUCA2, DHFR, ATG4C, DHRS12, SLF1, MYO5A, LMBRD1, HSPA6, FUZ, NBPF3, AOPEP,
ELL3, DNAI7, C9orf78, GARIN5A, DNM1P46, FDXR, NAXE, ACOT9, CGGBP1, MIR3656, JOSD2, ALG10, BCAS4, CENPH, ITGAV, HDAC5, G2E3, RAMAC, CDC23, C19orf47, BRF2, GPX1, E2F6, GALK2, AK7,
ABCB8, DSTYK, GPN1, MSMO1, ATG4D, DENND1B, HSBP1L1, BOLA3-DT, LINC02693, ATP5PO, HMGN4, ETF1, ABCD1, FRY, GALC, GMIP, ESRRA, AK2, DCUN1D2, KDM1B, AKR1E2, EXO1, EFHD1, CFLAR-AS1, ERMAP,
LOC100289561, DPY19L4, KIFC2, C15orf40, LOC554223, CEP15, DNAJC28, LOC257396, IPMK, CD2AP, NPRL3, GMEB2, CDIP1, EZH2, ANGPTL5, HIGD2B, STMP1, GSTZ1, AARS2, MIR4482, SLIRP-OT1, DMAP1, HACE1, NIPSNAP1, LINC01465,
FAM86DP, ACSL1, CNPY4, ACAD11, FBXO22, NBEAL1, CCDC24, DTD2, HDHD2, FBXL13, COQ8B, GPAM, CNTD1, BBLN, EHD3, NDUFA6, FBXO41, CPPED1, ALG11, KRIT1, ANKRD9, ATP6V1H, MAGOHB, GCFC2, FAF2,
CRYZL1, GTF2E2, LOC100287944, LACC1, ACTR5, MKRN2, HDAC2, DDX49, DCTN6, NTPCR, DNAJC16, ICAM2, AANAT, GKAP1, ATXN10, CDK10, CFAP276, EIF3E, KLHL32, ATP6V1D, MTFMT, ISY1-RAB43, METAP2, NEU3, ISCA2,
NAA16, HERC6, ANO10, GAN, CRACR2A, CRAT, KNSTRN, H2BC21, H2AC12, MAPK8IP3, DECR2, PRXL2C, GSS, ABHD11, CEP55, MDM2, LINC00852, ATP5MF-PTCD1, H4C8, MIR4322, FBXL20, CCNJ, KLHL18, CWC22, EDC3,
ARHGAP18, CCDC121, NSDHL, DGAT1, MUL1, MOSMO, ALDH3A2, DOCK7, KCTD10, GMEB1, MFHAS1, AHCYL2, HCFC2, DEPTOR, LOC729506, GDAP1, NMNAT3, GMFB, PUM3, ARL6, MED16, LRATD2, KLC2, GTSE1-DT, CFAP43,
CHMP1B, CDC25C, LINC00652, NAP1L2, L3MBTL2, MRPL47, FBXO42, ACOT4, ILKAP, MED19, ADPRH, ANTXR2, MTX1, EXOSC9, GRINA, GOLGA2, INTS4, IMMP2L, DCP1B, LOC339803, ARID5B, PRORP, NDUFA9, GALNS, DPY30,
ALG1, HFE, ASPH, DEMA1, MTRF1L, GLIPR1L2, HIGD1A, MCCC1, FIG4, HMGCR, EPS15L1, HLA-H, AFTPH, LOC100128398, ANO6, MOCS3, MOCS2, ATP6V1E1, ABITRAM, INTS8, GPKOW, MRPS7, PATJ, CCDC171, AASS,
MEMO1, CNOT3, LAMP2, CETN2, APEX2, DGCR6, CLPTM1L, ASAH2B, LOC285074, METTL2A, ACOT7, COPG2, HGS, ARSA, CDKN3, ISCA1, HIRA, COPB1, CEP120, EMC6, LONRF1, CASK, BTBD8, ID1, EMP1,
IL12A, DHX8, EML5, FAM66C, H4C13, HPRT1, DPM1, EFL1, ATP5MJ, ALG14, MRPS15, DOCK4, SNU13, KCTD13, EPRS1, BLOC1S3, EIF1AD, GNL3L, NKD1, MIEN1, BCL7C, CLCC1, DKC1, MINDY4, CHPF2,
EP400P1, CEBPG, ERLIN2, ERI2, FDXACB1, METTL16, EXOG, LINC02694, ATAD3B, SNHG32, MYO6, CENPP, EPHA1, LOC646903, KLHDC1, CBFA2T2, DISP1, CCDC85C, GPHRB, ARL2, CDC123, COG6, ARL15, GMDS, ARFRP1,
CREG1, NELFA, ALG6, RTL8A, USF3, ITPR2, ANKRD46, H2BC26, ANAPC4, CCT6A2P, AKAP10, WHRN, MICOS13, ETNK2, GEMIN6, CEBPZ, CALCOCO1, CCDC43, LPCAT3, CCDC6, MIR3936HG, DDX50, LOC286059, N4BP1, GHDC,
B9D2, APOO, FDPS, NSMCE3, AGK, CLTC, NPL, COPB2, DCUN1D1, MAP3K11, FNTB, ANAPC13, ATXN3, SPRING1, CCDC144BP, JKAMP, GIMAP7, COA6, CCDC34, LOC648987, HCCS, CYB5B, LRRC45, CCNB1, AK9,
LYSMD4, CNPY2, INTS5, MIB2, METTL1, DHRS4, CAMLG, MPV17L2, CFAP184, EFHC2, HACL1, IMPA1, FAM111A, APBA3, E2F5, GOLPH3L, GLTP, CFAP97, DRAP1, ALDH6A1, BICDL1, IQCH, APOBR, AP3M1, INTS1,
DUS1L, MORN1, COMMD4, MRPL55, KIAA0930, GOT2, ECHS1, NETO2, CNTROB, MMUT, FLCN, QNG1, IFI30, BIRC2, ALKBH3, PABIR1, MRPS27, AHI1, DENND11, KANSL2, C19orf25, COQ9, NRDC, CEP78, EEIG2,
ATP11A, LRFN3, ATG3, ENOSF1, NDUFS4, LRRC61, C4orf33, LINC00092, DDX54, CREB3L4, NDFIP2, FOXO3, COQ7, JMJD1C, MIS18A, BICD1, C15orf61, AGPAT5, GLIPR1, CDC5L, CNIH1, DDX11L2, MIIP, ERBB2, NANP,
KATNAL1, MTERF2, MTHFD2L, NMT1, CBL, FAR1, CHTF8, AEBP2, BLOC1S6, LOC728392, LINC01547, CEP70, EEF1AKMT3, BCAS3, ABHD12, IMPDH2, AIG1, GPR107, EMC9, CFAP92, ABHD15, IFNLR1, EIF3D, CD59, ACAD8,
EOLA1, LIG3, DBT, KIF16B, MAPKAPK5, CRCP, NDEL1, MRPL24, MBNL3, DDX28, GPR135, CNP, F2RL1, CXADR, WDCP, IMPACT, NAT14, GGCX, C2orf76, CREBRF, HDX, IL17RE, KCMF1, LIN7B, CHLSN,
LOC645513, BYSL, DMWD, WASHC5, MOB3C, HNRNPA1L2, ERI3, NADK, DERL2, MTHFS, AKAP9, GMPS, BCKDHB, NFXL1, ANKRD36B, ATP6V0E1, CENPO, IDUA, CHM, SLC71A2, CCDC87, LINC01816, ABCA5, CCL5, FBXO25,
MTR, ATOX1, ENDOV, DUSP14, HSPA14, BBS7, CDK5RAP2, FGF9, DDX60, NAA60, JAZF1-AS1, ADGRL1, DTX1, MED26, CTDP1, BRIX1, FBH1, DHFR2, IAH1, FBXL18, METAP1D, DBF4B, MATR3, AP1AR, MAP3K21,
EEF1E1, COG2, COA3, INKA2, COPS4, HABP4, ATP5ME, ATP5PF, NAPEPLD, ACYP2, MAN2B1, CD70, GIMAP6, EFCAB7, MED23, MAP3K13, LAMP3, CENPE, MVB12A, MED11, ARL1, NCEH1, MIR210, ATXN7, ABCB7,
MRPS23, ASL, TSLIG3B, LOC148413, KCTD5, CHTF18, NFYB, LOC100268168, AP3B1, KDM5B, GTF2F1, GNG3, DNAJC18, NSUN5, GOLGA4, DNTTIP1, GNB1, CAMSAP1, LOC440600, CHD9, LRRC23, ICE1, CNPPD1, IRAK1BP1, C1D,
B9D1, EXOC4, FAM153CP, CDK11A, MVD, FBXO33, BNIP3L, EXD1, GLT8D1, DDX20, IRF2, C1orf50, LOC284080, ATRX, KIF24, KDM5D, B4GALT7, CCNB1IP1, LOC100130691, BBS2, DYNC2H1, ATG4A, ABHD17B, ELAC2, LRRC47,
NDUFAF4, MBTPS2, FAM86C1P, EXTL3, LYRM7, FSBP, MVK, CCDC50, ASPHD2, NDOR1, MYB, MEOX1, ACAD10, CTU1, MIRLET7I, NAA35, CARM1, ARB2A, DYNLT3, METTL23, ZNG1A, SLC71A3P, MLF1, DNAJC10, DCBLD2,
FAM149B1, CHD8, DRAM2, APOL6, NEK3, ADAM17, EEF2KMT, CSF1, MIB1, CPSF1, CERS4, EXOSC5, CDIN1, CPLANE1, MAN2C1, EXOC3-AS1, DNM3, CUTC, NSMCE2, GCSH, ZNF875, CHFR, HAUS4, H2BC18, AKAP7,
DIP2A, GAS1, KAT7, NOD1, MDN1, CFAP298, BORCS8, DNAAF9, DGCR8, KATNIP, LIN52, BLVRB, NUBPL, NIF3L1, CD99P1, ASF1A, BBS5, CCSER1, NISCH, KATNB1, GPR157, CDKAL1, H2BC10, B3GLCT, INAFM1,
MANEA, EXOC3, FAM174A, GNS, FLYWCH2, DTWD1, MAPKAP1, CAD, ACAP3, NDUFB11, BRCA1, LPAR2, LOC100288842, CSTF2, MPC1, LARP1B, MIER1, DNAJC11, ARF3, MRPL44, FAM241B, NOTCH2, BBS1, NSUN3, CLASP2,
ANKRA2, MIR3184, ARL4D, ASCC2, JAZF1, ACCS, BORCS8-MEF2B, LIMK1, FGD6, LRRC8D, DRAM1, CKLF-CMTM1, HSD17B14, MRPS2, LGALS9, LZTR1, CUL4A, CSRP1, ADNP, GSK3A, GALK1, DRC4, NDUFS7, NSRP1, COPS2,
LAMTOR3, NT5C3B, CFAP61, LOC728323, NRF1, DHODH, NRBF2, NEDD4L, MBLAC1, LOC652276, NSL1, EPS15, H2BC5, LGALS3BP, IL1RAP, ALDH18A1, NCKIPSD, NCOA5, CRYZ, NDUFAF7, AP1G1, CYP46A1, ABHD1, ARL13B, LRRCC1,
CHAMP1, CHIC1, VMA22, ABLIM2, MXD4, DDX51, PEX39, MAPK11, KRABD4, AKR1B1, ENHO, MESP1, HAR1B, LIPT1, DNPEP, L3HYPDH, ITGB3BP, FOXRED2, IRS2, CPAP, BPHL, ICE2, ARMC2, MIR1204, IQCB1,
ADAM8, LUZP1, MIR4741, FBF1, DCXR, MRPS24, ARHGEF40, CREB1, GTPBP10, MRPS31, KIAA1143, SANBR, MRPL19, CSTF2T, ELOF1, LOC284023, MALT1, H6PD, ASH2L, LOC81691, YJU2B, MIRLET7F1, MRRF, EPN1, LOC100507501,
CEP20, BBS10, ABCD3, AMER1, HGSNAT, KIFAP3, H4C3, HADH, NIT2, HECTD4, NAPRT, HIC1, SLC67A2, CCDC184, GGACT, HP1BP3, ZNG1B, FBXO4, ELAPOR1, CLTB, CCAR1, DNAJA2, CEP83, KLHDC3, MRPS35,
ELP4, HYAL3, NAP1L5, DAP3, CTDSP1, FMR1, CDIPT, FAM66B, C9orf163, KDM4C, EIF3B, CETN3, LCA5, C4orf46, COPRS, LOC154761, ABL2, MRPL45, LOC391322, ENY2, ANKRD10, KLHDC9, EMB, MIR210HG, NTMT1,
MICU2, ECPAS, INTS9, GPR63, CENPM, CENPL, DSEL, COA1, H3C12, MROH8, POFUT3, CYB561A3, ESD, ABCD4, DONSON, CORO1C, CIDECP1, ARMC6, C2orf15, KIF21A, C10orf88, CCDC66, ANKRD27, COX7A2, PAXX,
MACROD1, DCAF8, ADAT2, NOPCHAP1, NME1-NME2, METTL13, CACNB3, HOMER1, MRPL11, NAE1, ISY1, NEO1, ARHGAP17, D2HGDH, IFIT2, DESI2, ARHGAP1, FBXO34, DIS3L, DPY19L2P2, HSD11B1L, CWF19L2, BCAT2, DTX4, ESR2,
NKIRAS2, DSN1, CDK19, CENPQ, CYP4V2, GOLGA1, CCNQ, MRPL20, CITED4, ELMOD3, IFT27, ALMS1, CTNS, FH, CUL2, EEF1E1-BLOC1S5, MTRES1, MRPS12, NDUFA12, MRPL4, MIPEP, ABCB10, GEN1, NATD1, MIR1260B,
KNOP1, AP5Z1, HECTD1, FBXL19-AS1, H2AC8, CPSF3, KTN1, GTF3C5, ASNS, MTTP, AZIN1, MGAT1, LRRIQ3, ERBB3, HMGN2, KDM4D, NFU1, C19orf73, FKRP, NKRF, CTSO, C14orf93, HIBADH, NAA38, ACTR10,
DNAJB9, MGC12916, LSS, KPNA2, EXOC2, NUCB2, ACOX1, C12orf75, FGF22, AGPAT1, IFI27L2, ALDH9A1, GOLT1B, IGBP1, CFAP126, MT1X, NUDT13, LY75, EXOSC7, MIR320C1, MRPS16, CLCN6, MMS22L, LINC00240, KCTD20,
ABAT, DCAF10, CMTM4, TSLIG3C, CCNE2, ARMC5, AMDHD1, MANSC1, ATRN, EVA1B, ACOX3, ADAM9, CTH, ATF6B, KIAA0825, IPO9, NSMCE1, ENTPD5, MYH7B, MTMR12, AHI1-DT, CDKN2A, RTL6, FBXO45, ANKH,
GBE1, BAP1, BABAM1, HELLS, ECI1, SACK1D, COPS5, MRPL23, ARL16, NFKBID, NFKBIB, C12orf43, ABHD6, BTN3A1, KIAA1191, GNAZ, DHX33, FANCG, LCLAT1, BLOC1S2, ALG10B, DPH2, NCF4, DEGS1, NAA80,
CC2D1A, EFNB1, CLOCK, DDHD2, CARMIL1, KCTD16, IDH1, CHAF1B, IBTK, NOP56, MCUR1, FAM20B, DHX30, BTBD7, DUSP6, ARL5B, NANS, NDUFA1, GFPT1, LRR1, ERAL1, MIR3917, EZH1, CACFD1, MIR4767,
ANXA4, LSM6, MED9, GANC, KCTD21, PUDP, MIR762, MIR4795, AXDND1, GMPPA, DTYMK, NAMPT, LOC441242, NOL7, KIF11, BBIP1, APOOL, HENMT1, HBS1L, NDUFB1, DNA2, MIR4757, LOC100133091, MCF2L, LHPP,
FBXO21, HDDC3, LIMS1, FAM86C2P, KRTAP16-1, GNAQ, FAS-AS1, COLGALT1, APH1B, TASOR2, IFT172, DBR1, GUSBP2, BAX, IDH3A, FDX1, LRRC14, KBTBD6, MRPL38, LAP3, EIF3J, ACO1, ADRB2, ACER2, CYB5R1,
CABLES2, ATP6V1C1, CROT, MOSPD1, FANCA, FAM168A, HAGH, MRI1, C19orf44, EDEM3, CBR3, FRS2, ASPM, FRA10AC1, ADISSP, ADAMTS10, C2orf69, CALR3, BCS1L, CHMP1A, GINS4, HMG20B, CLTCL1, GTF2H1, LOC100506469,
LRRC42, RIMOC1, ARL2-SNX15, KDM1A, LPIN2, CYP2R1, NTHL1, FXR2, AGO3, CPD, COX10, DUSP11, EYA3, LOC643542, IKBIP, COMMD8, CHCHD4, ARHGAP11B, METTL22, EMC7, B3GALNT2, CETN4P, TOP6BL, PHETA1, BRPF3,
YJU2, ERCC3, ASB1, CHMP6, ATE1, FAM156A, CEP112, CYTH2, CDK5RAP3, HCG11, MLLT10, MAP4K1, BST2, ATF7, MYPOP, MMAB, ACADM, AQR, MIR3907, IGHMBP2, AP1S2, NEK4, CARF, ALKBH1, GOT1,
C2CD3, FHIP2A, MGAT4A, HIF1AN, DPCD, GOLGA5, GSTM4, ING3, AGA, ENTPD7, GRPEL1, LOC283922, IPO13, AKAP8, CMSS1, ARAP1, MRTFA, GTF2E1, EBPL, FKTN, ALS2, HAUS3, MX1, HSPB6, CCDC71L,
FBXO11, ALDH1B1, EPS8, AFG3L1P, DENND5A, BRCA2, HIBCH, HMBOX1, ING4, DLEU1, MIR3124, HSF2, ATAD3A, DPAGT1, MID2, CRIPT, FAM204A, MAP3K10, KCNC4, LRRC1, HSF2BP, GALNT4, LINC00467, DPF3, ERC1,
DYNLRB2, ANXA7, ERN1, MTMR8, BTF3L4, HACD3, LRP6, ODR4, LOC283683, NHEJ1, LIPA, CDKL5, MFN1, MORN2, SLC33A2, COQ3, MSH2, DNASE1L1, CHAC2, GPR55, DOT1L, MYCBP2, ADAMTS17, CHAC1, METTL8,
NPHP3-AS1, ELAPOR2, MGST3, ACP2, MLH3, MTX3, JMJD7-PLA2G4B, COMMD1, CGN, GK5, CCDC186, LEO1, CDK5RAP1, KLLN, GSTP1, FTL, COMT, DUS4L, HIP1, ATP5PD, PSME3IP1, DDX42, NPM3, IFFO1, NMNAT1,
FGF14-IT1, ARFGAP2, EIF5A2, ECHDC1, LOC728613, NRDE2, CMTM6, C3orf62, MAP1LC3B2, FASN, LRP10, DUS2, EMC10, HEATR5A, LOC100506207, CDC25A, GBGT1, NAF1, DPH6, C21orf58, ETFRF1, DUS3L, HSPH1, ECI2, MED14,
ASB8, HOOK2, LRP11, IDE, SACK1G, TSLIG3A, DCTN5, IMPDH1, FPGT-TNNI3K, COX16, CNNM3, ANKRD26, AIRIM, HROB, DEPDC1B, CCDC163, GOLGA3, NCAPH2, MED8, MBIP, FBXO10, MED25, MYO9A, CYSTM1, ERO1B,
ALG3, FANCD2, FAM32A, HOXB4, DHRS3, ANKRD28, CWC15, ITFG1, MXD3, DUSP3, MPP2, EXOSC2, MLX, CSNK2A1, ARHGAP21, GLMP, AGTPBP1, FAM91A1, ESS2, FBXL17, ATG5, HYCC1, MIR4729, CCNB2, CFAP418,
KAT2A, FLVCR2, CRABP2, MKI67, FMNL3, EIF2AK4, AMOT, CIT, C11orf65, ARID4B, MSTO2P, LARP7, NCKAP5L, C1orf53, CBY1, DERL3, EXOSC1, ANKRD31, ANKRD33B, EDRF1, NAGPA, NMRAL1, LHFPL1, CKAP4, ASXL2,
EFNA4, ANKMY2, FGGY, COQ5, ATG4B, TIMCC, FSIP1, NAT10, BTBD10, ELMOD2, NUDCD1, PRXL2A, ATG13, FAAP24, BIN3, LOC100288069, HDAC6, CEP152, KCTD15, NAA30, ASB3, ECSIT, CCDC126, ENTREP3, DOLPP1,
CEP43, AKIRIN1, DNAL4, CAPN15, NT5C2, DELE1, NRIP1, NT5DC3, DAD1, CXorf58, B3GNT9, ALG8, ANKRD36, ARHGAP26, DBI, JRKL, IFT74, CTLA4, JMJD7, NBR2, B3GAT3, GOLGA8A, ABI2, LYSMD1, AGO1,
NCAPD2, BRPF1, LMBRD2, MT1F, HMGA1, ARV1, FAM217B, MIR4466, NCOA7, FBRSL1, DTWD2, CST7, FUT7, LOC728743, EPG5, CRTC1, MRPS22, CIP2A, IMPA2, CPSF2, COX5A, ACACA, SGF29, ACY3, HAUS6,
DNAH6, MTMR14, MRS2, CINP, FANCC, APTX, CBFB, CEACAM1, KAT8, ITPKC, ANAPC10, ATAD5, BOD1L1, FAM161B, ATP6V0A2, AGGF1, MFGE8, MRPL36, ECD, DNAJC17, JPX, CFAP20DC, ADCK5, HSD17B7, MIR4754,
DHRS7B, BOLA1, LOC100507053, DET1, DVL1, CD99L2, ATP8A1, MYSM1, DHTKD1, DDX1, FAM167A, C1orf56, CTSC, MANBA, AKT1S1, MIA3, APLP2, HASPIN, LIMD1, CAPN7, LPCAT4, NIT1, MTMR10, IMMP1L, ESAM,
EFTUD2, BMS1P4, CCNG2, CIAPIN1, ATP9B, NARF, NIFK, BEX2, CRYGN, CARD16, RUSF1, JMJD6, HDDC2, ME2, BMPR1A, CYB5D2, KIF2C, H3C7, EAF2, LOC100288846, NEK11, BTN2A3P, GNPDA2, LOC642846, FAM220A,
CMIP, DLGAP5, DCAF4, CKLF, BTBD9, CFAP410, GUSBP11, DMXL1, ADK, NPC1, KLHL2, AP2B1, HYKK, GTF3C1, MAGI3, LOC220729, BRME1, LCMT1, DHDDS, FOSL2, MCMDC2, NDUFAF1, NDUFA3, HSD17B12, CIPC,
ISM1, CZIB, DAGLB, CYB5R4, CD79B, C5orf63, DCPH1, AP1G2, CASP8AP2, INSIG2, INO80C, FANCB, FAM229B, FTO, EXOC7, METTL17, DMAC2, DPY19L3, LAMTOR4, IKBKE, ACTB, FLOT2, APPBP2, FERMT3, DPP7,
CA5B, INIP, CTDSPL2, DNAJC30, CCDC191, LOC554206, CEP131, LCOR, HTR7P1, APOBEC3C, BORCS7, FBXO44, METTL18, LMF2, MRPS14, COPS7A, VPS35L, LOC100129361, MRPL27, ADH5, DNAJC19, EEF1DP3, FNIP1, LOC100132352, KPTN,
ATXN1, MRPL3, BROX, DDX59, NDUFB5, BTBD6, CC2D2B, C11orf24, BUB1, DSTN, ATP5MF, BBOF1, AGPS, KMT2E, HMMR, ITGA3, MAN2B2, EIF2S1, C16orf95, FXYD2, CFAP206, DMC1, LANCL1, LENG9, COMMD9,
GAB2, FAF1, MVB12B, ACVR1C, DOLK, ERCC2, CENPU, LOC100130950, DGKD, EXOC6B, CELF6, CHPT1, GAA, COX15, MIR1292, ILRUN, CNOT10, MRPL52, KDM6B, ALKBH4, HRH4, LOC100133315, ERCC6L2, CEP295, ASB16-AS1,
COG3, EIF2AK2, LETM1, BBS9, CCT6B, NME6, ATP1B1, GNPTG, CABYR, HELQ, FAM86FP, FHIT, HOXB2, LOC100131496, IFT57, FBXL12, KIDINS220, BRD10, EXOSC6, AIDA, KIF3C, FZD3, FAM76A, NICN1, CLASP1,
EMC3, IP6K1, NTN4, ACVR1, LACTB2, ENOX2, NAA50, MANBAL, ARRDC1-AS1, CHSY1, CLSTN1, FBXW11, NOC4L, BBS4, EME1, NLE1, MRPL21, ZBED11, HSD17B10, ACSL6, KLHL20, NMT2, FSD1L, NSUN6, NQO1,
L2HGDH, FCHSD2, OTULINL, LRIG2, ERCC1, ADGRF3, DHDH, MMP15, ABTB1, SHLD1, BNIP2, GLCE, HEBP1, LDLRAP1, H2AC6, GRIPAP1, CHCHD6, CTNNBL1, LOC389705, CKAP2L, HLF, GINS1, LIMA1, LOC100294362, KIF9,
HDHD5-AS1, C11orf68, CFAP70, MYLK-AS1, DNAJC1, ATXN7L1, CDK8, CEP44, MTERF1, MTX2, EPSTI1, DCUN1D5, GZMA, KIAA0753, COPS9, NCOA6, BTG3, FAM3C, LTC4S, GK, NOLC1, ZNF473CR, MTMR9, MCF2L2, DDX52,
MSANTD4, NOL11, KPNA5, EMC4, CASP6, ANKIB1, COMMD2, DPP9, EFNA1, GLOD4, CCDC14, CCDC40, KIF13B, F11R, MCM8, DROSHA, ISOC2, CREB3L2, DGKH, GOLGA8B, MIF, NEDD9, RMC1, ALDH4A1, ERCC8,
CLPTM1, INTS6, LOC100289361, CAPN5, HPGD, LOC100630923, SVBP, ACOT8, CEP162, GATAD1, MEF2A, ACTL6A, MCTS1, MRPL37, NCAPG2, SAMTOR, CCDC62, MDGA1, CCDC122, HCG18, CDC6, DNAAF19, FUNDC1, NDUFA11, FAM234B,
CDKN2B-AS1, DGKE, KIZ, CEP135, EIF2B5, ACER3, AFG1L, GTF2H5, ADI1, NDUFS5, DNAAF11, MYCBPAP, AARSD1, DRC8, LOC440434, MT2A, MTAP, NDUFB2, LRRC58, CCPG1, ANAPC15, DCAKD, CKAP5, NME9, HTT,
HS2ST1, NELFCD, SPMIP4, HAT1, BET1, NOMO2, CD37, DNAH3, EBP, APPL2, MICU3, BLM, ASCC1, AMN1, MGMT, ACBD6, LY75-CD302, ATMIN, JMJD4, MSH6, DNAJB6, MPHOSPH8, HPCAL4, NAAA, NT5C3A,
C6orf89, MRPL58, ATF1, NHLRC4, DNAJC14, FGL2, KIF20B, NCK1, MTHFD1, CD200R1, HSP90AA1, FANCI, MAPK3, ANKRD40, NME1, DDX17, EPM2A, ETFDH, APAF1, LOC155060, HTT-AS, NFRKB, GSTA4, KIFBP, ALOX15P1,
APC, EXD2, MTA1, TIMM29, LINC00526, BMF, HMGN3, COA4, ARSK, FDX2, NDUFAF2, GLI4, DDI2, ERCC6, CLN6, LRWD1, MSI2, CNNM2, IER3IP1, GTF2F2, FLJ37035, LPCAT1, HILPDA, FITM2, COG8,
MRM2, CYC1, INPP5K, CNEP1R1, BRAF, C1RL-AS1, GLS2, CEP57, DDX12P, ADIPOR2, COA5, FRS3, FAM50B, CEP72, ASTE1, LOC100130451, KCNQ1, FLVCR1, DARS2, NUBP2, C16orf46, ATAD2B, DNAAF5, ATP6V1F, DSCC1,
MBTPS1, EXPH5, MAGED1, C1orf216, NDUFA2, CFDP1, MARVELD2, CCDC136, DCTN3, DDB2, GSAP, CHST14
